EDC3
Homo sapiens, Harmonizome dataset Pathway Commons Protein-Protein Interactions

enhancer of mRNA decapping 3. EDC3 is associated with an mRNA-decapping complex required for removal of the 5-prime cap from mRNA prior to its degradation from the 5-prime end (Fenger-Gron et al., 2005 [PubMed 16364915]).[supplied by OMIM, Mar 2008] (NCBI Entrez Gene Database, 80153)

Link: http://www.ncbi.nlm.nih.gov/gene/80153
Set type: interacting protein
Association: protein-protein associations from low-throughput or high-throughput protein-protein interaction data
Measurement: association by data aggregation

Genes (198):
ABLIM1, ADSL, AGAP3, AKAP7, AKT1, AKT1S1, AKT2, AMPD2, ANKS1A, ANXA10, AP2A1, AP2M1, ARAF, ARHGEF2, BAD, BAG4, BAIAP2, BLTP3B, BRAF, CAMKK1, CBL, CCDC6, CD93, CDC25C, CDC42EP1,
CDK16, CDK17, CDK18, CEP170, CEP170B, CIAO2B, CLASP1, CLASP2, CRTC2, CRTC3, CYFIP2, CYLD, DCAF7, DCP1A, DCP1B, DCP2, DDX6, DENND1A, DENND4A, DENND4C, DMTN, DNAJB1, DNAJB12, DNAJB6, DNAJC7,
DNAJC9, DOCK11, E2F7, EDC4, EIF4E2, EPB41L3, EXO1, FOXO3, GAPVD1, GARRE1, GBF1, GIGYF1, GIGYF2, GRIP1, HADHA, HADHB, HDAC4, HDAC5, HDAC7, HGS, HNRNPA1, HSPA1B, HSPA1L, HSPA2, INPP5F,
IRS2, IRS4, KIAA0930, KIAA1671, KIF1B, KIF1C, KLC2, KLC4, KSR1, LARP1, LIMA1, LMO7, LSM1, LSM2, LSM3, LSM4, LSM5, LSM6, LSM7, LUZP1, MAP2K1, MAP2K2, MAP3K2, MARK1, MARK2,
MARK3, MAST2, MEPCE, MEX3D, MLF2, MTMR12, MTREX, NAA38, NADK, NAV1, NCKAP1, NCKIPSD, NELFA, NELFB, NF1, PAK4, PARD3, PARP8, PATL1, PFKFB2, PHLDB2, PI4KB, PIK3C2A, PKP2, PLEKHA5,
PLEKHA7, PPFIA1, PPFIBP1, PPIH, PPM1A, PPM1H, PPP2R5D, PRPF3, PRPF31, PRPF4, PTPN13, PTPN14, PUM1, R3HDM1, R3HDM2, RAB11FIP1, RAB11FIP2, RAF1, RALGPS2, RAPGEF6, RASAL2, REEP4, RICTOR, RTKN, SACK1B,
SAMD4A, SAMD4B, SFN, SGF29, SH3PXD2A, SH3RF1, SH3RF3, SHKBP1, SHROOM3, SIPA1L2, SIPA1L3, SORBS1, SORBS2, SRGAP2, STAM, STK3, STUB1, TANC2, TBC1D1, TBC1D22A, TBC1D22B, TBC1D4, TBC1D5, TERF2, TP53BP2,
TPD52L1, TRIM32, TSC2, TTC28, TUT1, UBC, UPF1, USP4, USP54, USP8, VIPAS39, VPS33B, WDR62, WNK1, YWHAB, YWHAE, YWHAG, YWHAH, YWHAQ, YWHAZ, ZCCHC8, ZFP36, ZFP36L2
